# entry of viral genome into host nucleus through nuclear pore complex via importin (GO:0075506)

Organism: Homo sapiens
Source: miEAA, GO Annotations indirect mature

microRNAs (169):
hsa-let-7a-2-3p, hsa-let-7a-5p, hsa-let-7b-5p, hsa-let-7g-3p, hsa-miR-100-5p, hsa-miR-101-3p, hsa-miR-106a-5p, hsa-miR-106b-5p, hsa-miR-1203, hsa-miR-1237-3p, hsa-miR-1248, hsa-miR-1252-3p, hsa-miR-1253, hsa-miR-1281, hsa-miR-1292-3p, hsa-miR-1293, hsa-miR-1297, hsa-miR-1304-3p, hsa-miR-133a-3p, hsa-miR-133b, hsa-miR-139-5p, hsa-miR-144-3p, hsa-miR-1468-3p, hsa-miR-150-5p, hsa-miR-16-5p,
hsa-miR-17-3p, hsa-miR-17-5p, hsa-miR-181b-5p, hsa-miR-186-3p, hsa-miR-187-5p, hsa-miR-1915-3p, hsa-miR-193b-3p, hsa-miR-1976, hsa-miR-198, hsa-miR-19a-3p, hsa-miR-19b-3p, hsa-miR-202-5p, hsa-miR-20a-5p, hsa-miR-20b-5p, hsa-miR-2116-5p, hsa-miR-221-3p, hsa-miR-222-3p, hsa-miR-24-3p, hsa-miR-26a-5p, hsa-miR-26b-5p, hsa-miR-297, hsa-miR-300, hsa-miR-302a-3p, hsa-miR-302b-3p, hsa-miR-302c-3p,
hsa-miR-302d-3p, hsa-miR-302e, hsa-miR-30a-3p, hsa-miR-30a-5p, hsa-miR-30b-5p, hsa-miR-30c-5p, hsa-miR-30d-3p, hsa-miR-30d-5p, hsa-miR-30e-3p, hsa-miR-30e-5p, hsa-miR-3123, hsa-miR-3124-3p, hsa-miR-3125, hsa-miR-3185, hsa-miR-323a-5p, hsa-miR-326, hsa-miR-337-3p, hsa-miR-342-3p, hsa-miR-3617-5p, hsa-miR-3646, hsa-miR-3658, hsa-miR-3685, hsa-miR-3688-3p, hsa-miR-372-3p, hsa-miR-373-3p,
hsa-miR-374c-5p, hsa-miR-378a-3p, hsa-miR-381-3p, hsa-miR-384, hsa-miR-3916, hsa-miR-3924, hsa-miR-3925-5p, hsa-miR-3927-5p, hsa-miR-411-5p, hsa-miR-4257, hsa-miR-4276, hsa-miR-4279, hsa-miR-4281, hsa-miR-4302, hsa-miR-4434, hsa-miR-4438, hsa-miR-4465, hsa-miR-4485-5p, hsa-miR-4516, hsa-miR-4527, hsa-miR-4531, hsa-miR-4699-5p, hsa-miR-4722-3p, hsa-miR-4726-3p, hsa-miR-4755-3p,
hsa-miR-485-3p, hsa-miR-495-3p, hsa-miR-497-3p, hsa-miR-5004-5p, hsa-miR-5006-5p, hsa-miR-516b-5p, hsa-miR-519d-3p, hsa-miR-520a-3p, hsa-miR-520b-3p, hsa-miR-520c-3p, hsa-miR-520d-3p, hsa-miR-520e-3p, hsa-miR-520g-3p, hsa-miR-520h, hsa-miR-526b-3p, hsa-miR-532-3p, hsa-miR-539-3p, hsa-miR-548aj-5p, hsa-miR-548aw, hsa-miR-548az-5p, hsa-miR-548f-5p, hsa-miR-548g-5p, hsa-miR-548t-5p, hsa-miR-548v, hsa-miR-548x-5p,
hsa-miR-5584-3p, hsa-miR-567, hsa-miR-5688, hsa-miR-5692a, hsa-miR-5697, hsa-miR-5703, hsa-miR-582-5p, hsa-miR-6077, hsa-miR-615-3p, hsa-miR-619-5p, hsa-miR-627-3p, hsa-miR-641, hsa-miR-6503-5p, hsa-miR-6504-3p, hsa-miR-655-3p, hsa-miR-662, hsa-miR-6715a-3p, hsa-miR-6727-3p, hsa-miR-6733-3p, hsa-miR-6736-3p, hsa-miR-6747-3p, hsa-miR-6750-3p, hsa-miR-6753-3p, hsa-miR-6764-5p, hsa-miR-6778-3p,
hsa-miR-6787-3p, hsa-miR-6807-5p, hsa-miR-6832-5p, hsa-miR-6840-3p, hsa-miR-6847-5p, hsa-miR-6859-5p, hsa-miR-6868-3p, hsa-miR-6890-3p, hsa-miR-7-1-3p, hsa-miR-7-2-3p, hsa-miR-7-5p, hsa-miR-7107-3p, hsa-miR-7151-3p, hsa-miR-802, hsa-miR-876-3p, hsa-miR-877-3p, hsa-miR-92a-3p, hsa-miR-93-5p, hsa-miR-98-5p
